# autosomal recessive cerebellar ataxia

Organism: Rattus norvegicus
Source: Rat Genome Database disease ontology annotations
Evidence codes: ISO sequence orthology

A cerebellar ataxia that has material basis in autosomal recessive inheritance.

Genes annotated directly (4):
- Vps13d (vacuolar protein sorting 13 homolog D): ISO from ClinVar PMID:25741868
- Ercc4 (ERCC excision repair 4, endonuclease catalytic subunit): ISO from ClinVar PMID:20221251
- Twnk (twinkle mtDNA helicase): ISO from ClinVar PMID:25741868
- Septin11 (septin 11): ISO from ClinVar PMID:25741868

Further genes annotated to more specific terms (72):
- Agtr1a (angiotensin II receptor, type 1a)
- Ankfy1 (ankyrin repeat and FYVE domain containing 1)
- Ano10 (anoctamin 10)
- Apoa1 (apolipoprotein A1)
- Apob (apolipoprotein B)
- Aptx (aprataxin)
- Atcay (ATCAY kinesin light chain interacting caytaxin)
- Atg5 (autophagy related 5)
- Atg7 (autophagy related 7)
- Atm (ATM serine/threonine kinase)
- Atm<em1Kyo>
- Atp8a2 (ATPase phospholipid transporting 8A2)
- Bak1 (BCL2-antagonist/killer 1)
- Bax (BCL2 associated X, apoptosis regulator)
- Bik (BCL2-interacting killer)
- Braf (B-Raf proto-oncogene, serine/threonine kinase)
- C8h11orf65 (similar to human chromosome 11 open reading frame 65)
- Ca8 (carbonic anhydrase 8)
- Coa7 (cytochrome c oxidase assembly factor 7)
- Coq8a (coenzyme Q8A)
- Cwf19l1 (CWF19 like cell cycle control factor 1)
- Eif2a (eukaryotic translation initiation factor 2A)
- Fxn (frataxin)
- Gdap2 (ganglioside-induced differentiation-associated-protein 2)
- Grid2 (glutamate ionotropic receptor delta type subunit 2)
- Grm1 (glutamate metabotropic receptor 1)
- Hdac4 (histone deacetylase 4)
- Hlcs (holocarboxylase synthetase)
- Ifng (interferon gamma)
- Il2 (interleukin 2)
- Il6 (interleukin 6)
- Mre11 (MRE11 double strand break repair nuclease)
- Msh6 (mutS homolog 6)
- mt-Cytb (cytochrome b, mitochondrial)
- mt-Nd1 (NADH dehydrogenase 1, mitochondrial)
- Ndufv1 (NADH:ubiquinone oxidoreductase core subunit V1)
- Palb2 (partner and localizer of BRCA2)
- Pcna (proliferating cell nuclear antigen)
- Pik3r5 (phosphoinositide-3-kinase, regulatory subunit 5)
- Pitrm1 (pitrilysin metallopeptidase 1)
- Pmpca (peptidase, mitochondrial processing subunit alpha)
- Pnkp (polynucleotide kinase 3'-phosphatase)
- Prdx3 (peroxiredoxin 3)
- Prkcg (protein kinase C, gamma)
- Rnu12 (RNA, U12 small nuclear)
- Rubcn (rubicon autophagy regulator)
- Sacs (sacsin molecular chaperone)
- Scyl1 (SCY1 like pseudokinase 1)
- Setx (senataxin)
- Sil1 (SIL1 nucleotide exchange factor)
- Skor2 (SKI family transcriptional corepressor 2)
- Slc9a1 (solute carrier family 9 member A1)
- Snx14 (sorting nexin 14)
- Sptbn2 (spectrin, beta, non-erythrocytic 2)
- Stub1 (STIP1 homology and U-box containing protein 1)
- Syne1 (spectrin repeat containing nuclear envelope protein 1)
- Syt14 (synaptotagmin 14)
- Tdp1 (tyrosyl-DNA phosphodiesterase 1)
- Tdp2 (tyrosyl-DNA phosphodiesterase 2)
- Tgfbr1 (transforming growth factor, beta receptor 1)
- Thg1l (tRNA-histidine guanylyltransferase 1-like)
- Tmem240 (transmembrane protein 240)
- Tpp1 (tripeptidyl peptidase 1)
- Trpv4 (transient receptor potential cation channel, subfamily V, member 4)
- Ttpa (alpha tocopherol transfer protein)
- Uba5 (ubiquitin-like modifier activating enzyme 5)
- Vldlr (very low density lipoprotein receptor)
- Vps41 (VPS41 subunit of HOPS complex)
- Vwa3b (von Willebrand factor A domain containing 3B)
- Wdr81 (WD repeat domain 81)
- Wwox (WW domain-containing oxidoreductase)
- Xrcc1 (X-ray repair cross complementing 1)

Identifier: DOID:0050950
Parent terms: is a autosomal recessive disease; is a cerebellar ataxia
Child terms with annotated genes: early-onset ataxia with oculomotor apraxia and hypoalbuminemia (3); Charlevoix-Saguenay spastic ataxia (3); cerebellar ataxia, impaired intellectual development, and dysequilibrium syndrome (4); autosomal recessive spinocerebellar ataxia 10 (1); ataxia-oculomotor apraxia 3 (1); Cayman type cerebellar ataxia (1); primary coenzyme Q10 deficiency 4 (1); autosomal recessive spinocerebellar ataxia 28 (1); autosomal recessive spinocerebellar ataxia 29 (1); autosomal recessive spinocerebellar ataxia 30 (1); autosomal recessive spinocerebellar ataxia 31 (1); autosomal recessive spinocerebellar ataxia 32 (1); autosomal recessive spinocerebellar ataxia 33 (1); autosomal recessive spinocerebellar ataxia 34 (1); Valence-Farazi cerebellar ataxia syndrome (1); autosomal recessive spinocerebellar ataxia 16 (1); autosomal recessive spinocerebellar ataxia 18 (1); autosomal recessive spinocerebellar ataxia 15 (1); autosomal recessive spinocerebellar ataxia 14 (2); autosomal recessive spinocerebellar ataxia 7 (1); autosomal recessive spinocerebellar ataxia 12 (1); autosomal recessive spinocerebellar ataxia 2 (1); autosomal recessive spinocerebellar ataxia 13 (1); autosomal recessive spinocerebellar ataxia 11 (1); autosomal recessive spinocerebellar ataxia 17 (1); autosomal recessive spinocerebellar ataxia 19 (1); autosomal recessive spinocerebellar ataxia 20 (2); mitochondrial DNA depletion syndrome 7 (1); Marinesco-Sjogren syndrome (2); autosomal recessive spinocerebellar ataxia 25 (1); autosomal recessive spinocerebellar ataxia 26 (1); ataxia-oculomotor apraxia 4 (1); familial isolated deficiency of vitamin E (4); autosomal recessive spinocerebellar ataxia 21 (2); autosomal recessive spinocerebellar ataxia 4 (1); autosomal recessive spinocerebellar ataxia 23 (1); autosomal recessive spinocerebellar ataxia 22 (1); autosomal recessive spinocerebellar ataxia 24 (1); autosomal recessive spinocerebellar ataxia 27 (1); autosomal recessive spinocerebellar ataxia 8 (3); ataxia telangiectasia (16); Friedreich ataxia (3); Autosomal Recessive Spinocerebellar Ataxia with Axonal Neuropathy (4)
